Organism: Homo sapiens
Source: ChEA3 tissue library, circulatory
Content: genes co-expressed with the factor in samples of this tissue

Co-expressed genes (300):
OR8G1, OR5V1, OR2G3, LGALS16, OR1M1, OR4K14, RP1-81D8.5, KIF2B, MSGN1, OR4X1, SEMG2, MAGEB4, OR4L1, CATSPER4, KLK12, NUP210P1, KRTAP19-3, CLDN25, OR52A1, ISX, TM4SF5, KCNK16, OR4S2, CYCTP, DNM1P49,
HMHB1, IFNA10, KRTAP9-8, OR7D4, REG3G, RP1-281E18.1, RP11-168J5.2, RP11-408E5.4, RP11-51L5.7, RP11-805L22.1, SOCS2P1, TRIM77BP, ZCCHC13, OR10G1P, RP11-1H8.6, RP11-513D4.3, KRTAP4-4, OR4A11P, OR8B8, IQCF5, OR5BS1, GLYCAM1, RP11-1166P10.8, SNX3P1Y, OR5A1,
AC011513.3, OR51A7, OR52E2, RP11-88L20.1, OR7G3, AC007908.1, SETD6P1, OR3A5P, RP11-3M1.3, OR51S1, KRTAP20-4, OR2T34, TPRX1P1, TRAV7, OR51G1, KRTAP6-3, OR2T29, TRAV25, HNRNPMP2, OR13H1, TRBV25OR9-2, IFNA14, OR2T5, CRYGB, OR56A1,
VN1R40P, SPPL2C, TAAR5, DEFB118, ZNRF4, MORC1, HTR1A, GJB1, PADI6, OR5D18, CXorf66, OR8K5, TEKTL1, OR51A4, OR10D3, DEFB126, BPIFB2, MRM3P1, OR2Y1, OR4B1, FAM181A, OR2T3, KRTAP10-2, KRTAP10-8, FEZF1,
SLC6A18, LMX1A, TMEM247, OR52E4, MRGPRG, PRM2, RP11-293B20.2, OR4D6, OR52A4P, ACTRT2, OR10H4, RP1-200G19.1, TRAV1-1, OR4D10, TCP11X1, OR1G1, NEUROG3, KIR2DL1, CST9, KRT76, OR4S1, IGHV3OR16-15, OR51D1, OR14A2, ATOH1,
OR13A1, ANHX, AC104451.2, CCT8L2, OR10P1, COL6A5, FRG2EP, RP11-216M21.9, OR10H5, KRT85, NXF2, FAM236A, OR5AU1, KRT71, KRT33A, OR56A3, KIR2DL3, GRXCR1, MRGPRX1, IGHV1OR21-1, KRTAP16-1, TRIM42, FCN2, OR2AJ1, RP11-408E1.1,
INS, OR14K1, RETNLB, HOXD12, OLIG3, CRYGC, S100A7P3, OR4K17, OR5J2, OR52K2, SLC6A19, CYP2A7P1, MS4A18, OR8B4, CBY2, RP11-583F24.4, GLYATL3, RP11-529P9.1, AC004899.3, ZNF648, OR6V1, ALPI, CPXCR1, LRFN2, OR10G8,
RP5-859I17.3, DSCR4, VN1R4, FAM47A, EIF4E1B, DEFB119, KIR3DL3, RP11-257I8.1, LRRC52, OR13C2, TGIF2LX, KRTAP10-4, ZNF971P, PRSS56, RFX6, PGLYRP3, WFDC10A, ALOX15P2, LINC02572, OR10K1, TGM6, SLC22A12, RNF17, OR4D9, OR8A1,
SLC22A24, FGF4, TFAMP2, TRDV1, AC106883.1, OR11J5P, OR51A3P, OR7A11P, PUDPP3, RP11-1118M6.2, OR5H15, IFNA16, ARL2BPP2, OR10G3, AC080002.1, AL591704.9, KRTAP13-3, LL22NC03-84E4.13, OR4C6, RP11-529A4.5, AC171558.1, OR6Q1, BPIFB6, AC083760.1, RP11-44K6.5,
LRIT1, RP11-810P12.6, OR8A2P, OR8K3, OR8J1, OR8G3, RP6-60B16.1, ART2BP, CH507-154B10.3, OR4M1, OR52A5, CCND3P2, KRTAP29-1, RP11-548K12.12, OR11G1P, DEFB127, HTR3D, RP1-53C18.3, UMOD, OR4Q2, OR51L1, ZNF734P, IGLV3-4, MTND2P19, RPL12P45,
NEUROG1, IGHV1-45, CTD-2335O3.2, OR5BC1P, OR11G2, MAS1L, OR51F5P, OR4X2, GPR31, OR52E8, OR6B1, TUBA3GP, CRHR1, RP11-104C4.2, OR8D4, BMI1P1, OR51F4P, ABCF2P2, NLRP4, PRDX4P1, RP11-1137G4.4, NEU2, OR2J2, PCDH8, RP11-273P3.1,
AC010468.3, LINC02914, DEFB106A, DEFB116, IGKV2OR2-2, IGKV2OR2-8, IGLJ5, KRTAP23-1, OR11K1P, OR2A41P, OR4A7P, OR4C3, OR4C48P, OR51C4P, OR6P1, OR7D1P, RP11-162D9.1, RP11-179G8.1, RP11-19P22.2, RP11-598D12.1, RP11-726G23.3, STARP1, SYCN, TRAV9-1, AC138647.1

Transcription factor: CDX4 (caudal type homeobox 4)
